microRNA set: IRS-related events triggered by IGF1R
Species: Homo sapiens
Database: miEAA, miRPathDB Reactome mature

microRNAs (29):
hsa-miR-100-5p hsa-miR-125b-5p hsa-miR-126-3p hsa-miR-139-5p hsa-miR-140-5p hsa-miR-143-3p hsa-miR-145-5p hsa-miR-152-3p hsa-miR-200b-3p hsa-miR-200c-3p hsa-miR-206 hsa-miR-218-1-3p hsa-miR-302a-5p hsa-miR-376c-3p hsa-miR-3935 hsa-miR-429 hsa-miR-433-3p hsa-miR-448 hsa-miR-4632-3p hsa-miR-4643 hsa-miR-466 hsa-miR-4789-3p hsa-miR-483-3p hsa-miR-503-5p hsa-miR-548b-3p
hsa-miR-622 hsa-miR-6826-5p hsa-miR-7109-3p hsa-miR-8068
